positive regulation of endosome organization
Sus scrofa, Gene Ontology annotations

Any process that activates or increases the frequency, rate or extent of endosome organization.

Identifier: GO:1904980
Synonyms: positive regulation of endosome organisation; up regulation of endosome organisation; up regulation of endosome organization; up-regulation of endosome organisation; up-regulation of endosome organization; upregulation of endosome organisation
Parent terms: is a positive regulation of organelle organization; is a regulation of endosome organization
Regulates: positively regulates endosome organization
Child terms with annotated genes: positive regulation of intralumenal vesicle formation (1)
Aspect: biological process
Evidence codes: IEA electronic annotation

Genes annotated directly (1):
- SYNJ1 (synaptojanin 1): involved in, IEA

Further genes annotated to more specific terms (1):
- PLD3 (phospholipase D family member 3)
